# USF2 (part 3 of 4)

Organism: Homo sapiens
Source: Harmonizome dataset ENCODE Transcription Factor Targets
Set type: transcription factor
Association: target gene-transcription factor associations by binding of transcription factor near transcription start site of gene
Measurement: transcription factor DNA-binding by ChIP-seq

upstream transcription factor 2, c-fos interacting. This gene encodes a member of the basic helix-loop-helix leucine zipper family, and can function as a cellular transcription factor. The encoded protein can activate transcription through pyrimidine-rich initiator (Inr) elements and E-box motifs. Two transcript variants encoding distinct isoforms have been identified for this gene. [provided by RefSeq, Jul 2008] (NCBI Entrez Gene Database, 7392)

Genes, continued:
CYYR1, ATIC, MIR1304, NECTIN2, AFDN, RAB33B, FOXS1, RHOG, EXOC5, RPS29, PPP3CB, KTN1-AS1, NR2E3, QRICH1, GLI3, CD40, LOC440600, PRMT3, PTMS, HMG20A, HDHD5, EFL1, DDX21, RAPGEF1, LRRC8C,
MYL9, SEMA7A, NUP98, OTUD6B, CRKL, ARHGAP35, MBIP, KLHL35, MIR345, AARS2, RAMP1, FNDC9, HSPA14, CYTH3, HSPB6, CCL5, LXN, MICU3, CARINH, ASB13, CFAP74, ATP9A, RPL7A, GLA, NCBP3,
NUP62CL, RPL10A, SERPINB2, PCID2, SIPA1, LOC400548, GTSE1, HACL1, FGF9, LILRB4, FAM89B, SFXN4, DNM1, PRPSAP1, MCAM, ECEL1P2, PPAN-P2RY11, IGFBP6, GPX1, RBM6, BAALC, LPCAT1, CENPQ, COIL, TAFA4,
CFAP90, ANAPC13, ARRB2, IRF7, MPV17L2, HERC2, CDH24, CYC1, ARID3C, ACTR3B, ACTR2, EYA1, BCKDHA, B4GALT5, MFGE8, FLRT2, IGFALS, LITAF, CXCL13, SAXO2, RBM12B-AS1, ADGRE5, IGHMBP2, KLHL31, ARX,
NDUFA2, RIOK3, CTDNEP1, ERCC8, MRM2, CD79A, E2F7, SIRT4, MIR4519, KLHL22, RPL36A-HNRNPH2, MRPS17, CHP1, PHETA2, EFNB1, BDKRB2, HOXD8, APOBEC4, NXF1, ENO1, LOC645513, SERINC1, MRPL16, PABPC1, CANT1,
BBLN, GALNT9, NYAP1, GLOD4, CTPS1, MAP10, MIR17HG, DAD1, NIF3L1, MIR591, ISCA1, HSPA4L, SEC23A, PSME4, PLRG1, MAP9, ACTR5, OXSR1, MIR4469, ERCC6, SHE, CHD3, MIR639, ADAM17, KATNAL1,
SFI1, POU2AF1, PHB2, HELLS, FAM174B, PODNL1, POGLUT2, RNASE12, METTL6, RPL11, FAM107B, LACC1, NDUFS6, GFOD2, PDE12, HAPLN1, SH3GL2, CDR2L, SART3, HADH, ASS1, PRKCE, DCTN5, MIR451B, EIF4H,
LINC00485, TMEM267, ATP9B, RAB3C, ERO1B, AP3M2, GINS1, CALHM6, PPOX, RBM8A, GHDC, DIP2B, HRH4, DCAF8, RRBP1, CREB5, JAKMIP1, NOPCHAP1, SFT2D2, COG8, PDE4DIP, POP5, PRCP, RABEP1, PIGW,
AK7, DHRS7, PHLDA3, COMMD2, MICOS10, PRXL2C, DNAJC6, RFC1, ARID4A, NIPA2, CAMK4, EAF2, ABCF3, BMPR2, CDCA7, COX7B, AGTRAP, LOC284294, PDCD6IP, MTUS2, CTSZ, ALDOC, DCP2, SELENOF, RASA2,
MICB, KBTBD4, MIR1249, DDAH2, LOC93622, RIGI, PREB, MIR4740, KLF6, DPYD, NADK, MRPL48, COQ7, POMC, GRIN1, DDX1, PSMA6, RPL23A, CECR3, OTULIN, CPNE4, WASHC3, PRPF8, CSRNP2, AK4,
EFEMP2, ANKRD22, EML2, CEBPA, MYOG, MIR24-2, PDXP, MIRLET7F2, DNAAF19, HAUS4, MRPL45P2, NNT, PROP1, DKC1, RPAP2, COX8A, CALR, ARMC1, NEK7, C1orf53, CATSPERG, DMTF1, FURIN, GALNT7, INKA2,
NPRL2, PARK7, NDUFS5, EIF4B, KANK3, ALS2, COMMD9, FLAD1, CMTM6, CENPV, CRB2, GCSAM, CHURC1, GUCY1A2, RAD21-AS1, MCM4, EFCAB6, BLOC1S6, ARF5, SESN1, RNASET2, LMBRD1, DUSP16, PUS7L, SFXN1,
AMTN, LRRC41, KLF3, FAAP24, MYH16, NSUN3, PSPH, AKAP9, MT1X, AKR1B15, POTEF, CDS2, UTP4, BBS5, ECHDC1, MAP1S, RPL21P28, FZD2, MZB1, NUAK2, AFF3, CLIP2, ARMC12, GTPBP10, KLHL2,
SEC24A, CISD3, CNNM3, DES, KRTAP4-6, C19orf12, KDM5C, PSMG1, SH2D2A, CDIN1, MYO1G, JARID2, SIRT3, ANKRD13C, LRPAP1, AGTPBP1, DLL3, GORASP1, MIR3155B, IGDCC3, MRPL35, QDPR, HMGN3, RNFT1, COL9A2,
FAM78A, COX5A, GRK3, ADIPOR1, AP1B1, FZD7, HIVEP3, POMK, CDK2, GDPD3, FGFR1OP2, COPRS, HOXC4, ANKRA2, SLF2, FIS1, LDHB, RPSA, CCBE1, CDKL2, LOC143666, P2RY13, BAK1, GCC2, GPBP1,
CDK11B, CCL15, NADSYN1, GAK, MGME1, HEXB, H2BC7, MIR19A, AUNIP, LOC100505666, IGFBP5, JPH2, PSMD3, CAD, DUSP5, MIR93, ELOF1, DLG4, LOC145783, PLAAT3, LCN8, GABRE, EML6, DERL1, BCO1,
BICC1, COPG1, GPR75, MARS1, GPD1, NLK, GALNT11, KLHL1, SCD, MIR663A, POLR2K, PICK1, MIR203A, KIAA0232, CDKN3, NEUROG1, GPATCH11, H2BC18, DDB1, SEC61A1, ENKD1, KLHL7, CRABP2, SCAND2P, RBSN,
LOC100287015, AKR7A2P1, OGFOD2, SLC75A1, PTGFR, FANCF, RPS24, NUDT7, AMPH, LEMD2, CLTB, MERTK, CCNP, PRPSAP2, FASTKD3, SAT2, ALDH7A1, EHD1, CD46, PLAGL2, RWDD2B, SAC3D1, HIF1A, OGT, BCAS3,
MYL6, RSPH1, SALL2, ATXN2, LOC100506384, NR2C2, MPLKIP, MOAP1, GGCT, ACTR8, HEATR1, CCNB1, PDLIM3, PARP16, FRAS1, CNOT7, GADD45B, MIR138-2, ATP2B1, GUCD1, APEX1, MIR4317, PDE6D, RAMP2, PPIH,
SF3B6, RASGRF1, BCRP2, CCM2, PIP5K1A, PICSAR, CT62, CCNJ, CEP126, MAFB, CHPF, SCO2, CIDEB, MINDY2, LOC646862, OLA1, BCO2, HSD17B8, DEDD, ATXN7L3B, OSBPL7, ILDR1, ECD, RASSF2, CDCA4,
IGSF11, BRPF1, ERLIN1, RGS7, SFXN3, LRRC10B, GMFB, HSD17B7, C6orf141, LIPN, MLKL, CDK5R1, MIR3654, ISX, GOLGA1, ADAM1B, RBM26, BRPF3, ATP6V0D1, IFNGR2, PXYLP1, PNMA8A, SLC16A13, CRISPLD2, MIR554,
SPEN-AS1, OXT, BLID, IRF3, GSTO2, MIR3202-1, SAXO6, MLYCD, ATF1, PIGK, OPN1SW, ETNPPL, MIR4279, CAB39L, ARMCX2, LOC100132356, LRRC37A3, HNRNPDL, PABIR3, MIR1245B, MED21, PPP6R2, EFHC1, CGAS, ARID1A,
H2AC16, FUT6, CCDC102A, EMC3, RCAN1, OR52A5, DNAJC13, LINC01465, AARSD1, NLRC4, FAM185A, PAEP, GALR3, NUP160, DCAF15, METTL24, RANBP10, RIC8A, CBLL1, PDHA1, AIMP1, LOC100499484, PRDM12, RIN3, CLP1,
NDUFV1, RAX, RAP2C, MOB1A, CDK17, PRAM1, EIF4EBP2, AHSA2P, PHLPP1, POLE2, EFHD2, DMAC2L, NLE1, HCFC1R1, SCRT2, DNAJA2, KRTAP5-4, CBX6, FAM47E, HSPG2, NKAIN3, CKAP4, KIAA1143, GSDMC, FAM86C2P,
FAM151B, PDLIM7, ODAD3, RPL36A, FKBP1A-SDCBP2, HASPIN, RHBDL1, ITGB3BP, BPGM, HECTD2, RP9P, AMPD3, CYP46A1, DOCK5, JUN, LDLRAP1, PEX5, AKIP1, LOC157273, DOCK8, CRCP, ACSL4, B3GALT2, RAD51, LINC00475,
RBKS, MLLT1, RPS3A, HMGCR, CHCHD4, RP1L1, MBOAT7, NUDT16L2P, RHOT1, GPR62, SDSL, MRPL47, NEK8, CLDN19, CCR8, ARL6IP6, DDX51, DSCAM, PIK3R1, MTF1, PPP1R2, DPM3, H2AC7, ARHGAP26, CCDC71L,
LRRC28, DCUN1D1, PRICKLE1, DNASE1L3, PRMT1, MIR3610, PRKCQ, CCNK, OVCA2, PEMT, NKG7, BLOC1S5, ANAPC15, DDX49, ABCC5, FBXO7, IGF2BP1, PDLIM5, CASK, IL18, BARD1, IGDCC4, MMAA, HBBP1, SAT1,
MLF2, HES2, PYURF, ACTR1A, HECTD1, PI3, EPS8L3, EOLA2, PCMT1, REPS1, EMC2, COXFA4L3, RIT1, CPLX2, BZW1, PITPNC1, CFAP68, RUMY2, PPIP5K2, JMJD8, MEF2A, DNMT3A, SF3B1, RPL31, CENPI,
SH2D3C, DDX18, SCGB1C1, IST1, NAT14, ERP44, ERCC6L2-AS1, EVA1B, PAN2, CLN3, CTSC, ANKRD53, GAMT, F3, GATAD2A, CCDC91, HSPA4, FAM171B, MIR3198-2, ATP6V1C1, MIR4784, PPP2CB, IPPK, HS2ST1, RPS14,
MIR618, RAB10, MYBPC2, MIR4482, SERPINF1, FOXO4, KLKP1, PARD6A, HLA-DPB2, CIMAP1C, PLIN5, EXOC6B, NPAS4, GEN1, KCNH8, PNPO, RAB29, PPP3CA, ZFTRAF1, FAM169A, ACBD7, GALNT4, IQCB1, KIF6, ADA,
ORC3, RARRES2, HERPUD1, PARP1, KHSRP, DNAH1, CCDC137, SLC16A2, HSPA8, EMB, C17orf78, LMNTD2, MRPL37, ACP5, FHIT, MR1, MIR34A, TENT4A, RAD51C, COPZ2, GPR137B, FRS3, RTL10, LSM4, COA6,
PSMD2, LRPPRC, KRABD2, CCNI2, GABARAPL1, PPT1, GUSB, QRSL1, PSKH2, MRPL2, MCMDC2, PIK3CD-AS1, SEMA6D, LINC02716, CCDC22, SLBP, RXFP4, CCDC9, RASSF4, ARID1B, IL15, DHX15, DKFZp434L192, PICALM, RPP30,
EPC2, RNF144A, RSKR, INO80E, NR5A1, TMEM273, CNOT6L, PTGDR2, FAM219A, ELL3, ARL6, LIG4, LOC285074, LRRC39, OTUD1, BSG, BTN3A1, CTDSPL2, CYP1A1, INPP1, SCOC, LINC00339, DCAF5, CATSPERE, CUZD1,
ADAT2, ARAF, RGS5, H2AC21, AIF1L, EDF1, ABCD3, HIPK1, NHS, LOC155060, NMT2, LAYN, DNAJB9, CAPN14, PCBP1, IFI16, GMNN, MYO1E, LOC283693, CLSTN3, IL20RB, CNNM2, RAB5B, CDK18, LSS,
RHEX, AKIRIN2, IER3, FAM220A, PRRC2C, KLHL12, MYL6B, RNF41, TESMIN, FLNA, CCDC9B, GDPD1, PEX14, MIA3, CREG2, NAXD, PLCB3, SCARB1, BTG3, LOC100130987, MYO15A, FBXL20, HMGXB3, ATP6V0A1, MGAT5B,
R3HDM4, NCKAP1L, PPP1R12A, BRAF, LZTS3, H4C16, CRLS1, RAB31, CRYZL1, HSD17B7P2, NLN, PTGER3, SCRN2, LYN, FECH, PDPR, CCZ1, LBH, HDAC7, RHPN1, GPCPD1, LOC401463, PCNT, ALPL, SCARA3,
MIR1292, MIR320C1, MAGT1, BEND6, COX6C, BACC1, DSTYK, S100P, GCLC, MIR17, POLL, COMMD1, KRTCAP2, DARS1, FUCA1, MIR3153, ANXA2R, NUDT14, COPS3, POU3F2, IKBKB, MFSD6L, SKAP1, LGALS8, C21orf58,
MIR193B, LSM14A, SLIRP-OT1, H2BC4, FBXL19, DMAP1, RAB21, COL18A1, ATP1A2, GHSR, C11orf24, DCTN6, LARGE1, PTP4A3, MIR219B, NXPH4, HNRNPK, RBM7, AZI2, MIR4726, MEST, PCSK7, NDUFB5, GTF2IRD2, NOS3,
LENG1, NEAT1, PTRHD1, CYB5R4, CPSF1, LRRC17, PIP5K1C, KIF5C, PDE6B, ARFGAP2, BCAP31, RNF44, ANKAR, ITGB7, RDH8, SLC15A4, CD81, MIR181A2HG, RPL13AP5, CERS6, FBXL14, RRP36, RUVBL2, NR4A2, CISD2,
MED16, FKBP15, CDK4, RIPK2, NMRAL1, HMCN1, RABL3, SFRP5, ATN1, REXO1, MYCNOS, APOC1P1, EFCAB12, IFT20, EFHD1, CSRP1, PLPP1, AAK1, CAMK2N2, SFTPA2, C16orf54, AGAP11, DOK6, ICAM3, ERC1,
SF3B5, ATP6AP2, EPCIP-AS1, GMPR2, CCL27, H2AC14, AHCY, RPRML, MROH6, PIEZO1, GPD1L, NDUFA1, PROKR1, MIR4707, LUC7L3, FOXRED2, GNA13, DENND2A, RCAN3, PCBD2, NSMF, OMA1, ATP5MC1, APOBEC3B, GRXCR1,
SAMD13, FGF12, MRPL52, AKR7A2, FAM53C, POLM, HOXA6, EPX, PIGM, HAX1, OGFR, KIF25, RAP2B, HARS1, FOXQ1, CSTF1, AP1AR, EGR2, PAN3, RTN4, CD59, CCT7, MIR106A, BABAM2, FER,
NANOS2, FDX2, PSMA2, CD177, MAIP1, ADARB2-AS1, H2BP2, PPIL1, HTT, PYCR2, MAD2L2, LRRFIP1, RAPGEF6, MAP4K5, MTARC1, PNLDC1, LRCH4, ASIC3, IFT80, CLCA1, SLC60A2, MFNG, MAS1, MRI1, NSUN7,
TAMALIN, MRPL54, FAM53B, ADGRA3, DYM, NAPSB, CMTM8, TLNRD1, HECTD3, HTATIP2, ABCA17P, POU3F1, FANK1, KIF3C, SCN2B, ACER3, RNF169, PPFIA1, MIR4651, CD79B, NFYA, MEOX2, CADPS, MEN1, RAET1K,
APRT, NUDT16, ATL3, MIR4470, LCP1, PRSS38, EDEM3, ARPC1A, PDK3, SLC12A5, PSME3, RAB34, ABCG1, MGA, FAM201A, BMAL1, LARP6, LY6E, CD63, SEC24D, SDK1, DTWD1, FBXO32, FIGN, PPHLN1,
DHODH, COX6A1, LAP3, PLEKHM1, FANCC, OLFM4, PROSER1, ABHD17B, BSCL2, ACTR1B, OSBPL8, LRRC26, MATCAP2, RSPH6A, C2orf76, CAPZB, KLHDC9, MIR451A, CLPP, MYG1, PHF20L1, LYL1, RNF114, KRCC1, GPX4,
DYDC2, KRT34, GATAD1, NINJ2, MTBP, KRT18, CNTF, RAB42, ITSN2, CYB5R3, BCL9, LGR4, LOC100240734, LINC00111, DNM2, PTPRF, LOC100130417, MIR199B, MSL3, MPEG1, ANAPC5, CDK5RAP2, MIR3130-2, PRDM10, RGS16,
MIR670, AMZ2P1, CLIP4, ALG6, CLU, EPB41L5, ETFRF1, MIR4754, TEX56P, HENMT1, GATA5, P2RX5-TAX1BP3, SIN3B, EGR1, SGF29, JKAMP, HOXD9, SH3BGR, RAB11A, C8orf44, PHACTR3, RHBDD3, KLF12, NELFCD, IFT52,
GRB14, MAP3K9, CIAPIN1, ASCC2, DERL3, AURKB, IP6K3, CDC42EP1, CFAP276, MPP1, MFSD1, DRG2, NEIL2, CMTM2, KXD1, RRP1B, RPS28, RNF181, FERMT2, DOT1L, ACOT7, ERGIC2, LAX1, POGK, BBS7,
LINC02694, CARMIL1, LATS1, ACTB, OAS3, LOC399715, ACAD10, ELAPOR1, CHST13, PALS1, ERBB3, PHOSPHO2-KLHL23, MRPS26, CNKSR2, TEX55, GMIP, INTS13, EDRF1, C15orf61, NKX2-6, PIGT, DNAJC3, NBN, CSF3, MAT1A,
NR4A1, MLEC, NATD1, LMF1, LOC648691, PCTP, KIAA1328, SLC12A4, HNRNPA1L2, LOC100507156, LINC01600, IL19, POLR3B, EMILIN2, DNAJB2, CIITA, DDX6, LINC01011, CMBL, MIR18A, SCUBE3, ATOX1, LRRC1, RAB11FIP5, HACD2,
KPNA1, RNASEK-C17orf49, C3orf36, HSPB8, HP1BP3, HSPE1, FAM177A1, KRT18P55, NOP16, GLIPR2, GNAL, MIR4330, LRRC8A, FEZ1, HNRNPR, DNAJB11, MIR4492, ANKRD12, PLS1, ANKRD31, BARX1, MIR4443, IRF2BP1, PEX39, PLEKHS1,
RYK, FPGT, POT1, IWS1, NOP53, PIAS3, NUP58, RIOK1, PSMC5, SGPP1, ASB6, NKAP, MDK, ELP2, N4BP2, ASPA, FAM13A, CCDC167, PCP4L1, ACTR6, SCIN, PPIF, NACC2, SFPQ, KDSR,
IFT81, C1orf198, HDGFL2, DCAF11, RNF168, EIF2B1, GYS1, GSTM3, CENPF, APTX, GABARAP, BBS9, ABHD14B, ABRAXAS2, HOXD11, MED10, MIR330, BUD13, BCL9L, MIR4732, PTPN2, CFAP36, COMMD3-BMI1, ARHGEF2, NEK3,
RAP1B, LINC01963, CARD9, RARS1, MRPL22, ENPP7, COL20A1, SAR1A, BEX2, RNF138, NCK1, ANKRD40CL, KIF1C, BHLHA15, CNPY2, SH2B3, FLT1, GH2, GFRA1, IDH3A, DPP7, PALM3, MALSU1, FYB2, SLC16A9,
CNN2, RRAGA, AKR1D1, ITCH, RGS10, ATRX, CDK16, ARPC1B, MIR4523, GCGR, DNAJC27, BACH1, GAPVD1, ARHGDIA, PABPN1L, LRP1, ABHD14A-ACY1, RPS2, KLF11, CWC22, GOPC, MIR760, ELOVL4, EMC1, ENTPD3-AS1,
RAB37, MOSPD3, RPE, HTATSF1, ETFA, POLDIP2, CFDP1, PRSS23, NEDD4L, C19orf44, CASP4, DCDC2B, HNMT, DENND5A, LONRF1, POLD1, ALDH9A1, FUT2BP, ADARB1, RNU11, PRR3, JPH1, CCSER1, CLTC, NRM,
LIPH, PPP1R42, P3H1, AFF4, ING4, IRF9, AMDHD1, NUDT22, NSL1, ACTN3, GNG3, PIM2, CCDC88A, NISCH, PINX1, C1D, GALNS, GOLIM4, NOL9, ATP7A, MFN1, CFAP119, MIR3945, MAPT, INO80,
SFT2D1, RHOC, MIR4795, BID, MARCHF7, POLQ, P2RY2, RFX1, RALGDS, CNOT10, SCYL1, LOC100131564, SHKBP1, RILPL2, METTL25B, PIGQ, COG1, HPRT1, ANXA9, COL4A4, LOC439994, MEIOC, CAMLG, CNBP, DLAT,
BLVRB, CSNK1G3, CYP4F3, CINP, DNAJC9, PLEKHJ1, RRP7A, DESI2, RPP21, DNAAF1, NOVA2, IPO13, ARL6IP5, KLHDC10, BANF1, H4C3, RPGR, ELP6, KIAA1958, ARL8A, IGSF3, EPS15L1, LINC01588, WDCP, TASOR2,
PLIN3, PRSS21, METAP1D, ADCY10, ETS2, RPL7, ELOVL5, CXCL2, PAGR1, ADAMTS2, PDIA5, ETAA1, FNBP4, ARK2N, GGTA1P, MIR10A, IFI30, COL27A1, BEX1, NRP1, MRGBP, KLF8, DMXL2, CCDC51, PDE7B,
NEK1, CEACAM18, BPIFB1, BRD3OS, MRPL12, OSCAR, FBXW7, EDC3, EEA1, CFLAR-AS1, RNMT, MRPL20, FASN, CCDC18, HLA-DMA, HMGB3, LSR, ASB7, SLC12A2, MAP2K1, MAFA, CMTM4, SLC67A2, MIR583, C2CD4D,
ADRA2B, PDGFRA, DNAH7, MRPL58, KNOP1, PRKCD, AADAT, DUSP10, DPH7, ADCY1, GALNT3, CD47, MTRF1L, CCL22, CMTM7, DAXX, MTPN, MYZAP, ATPAF2, PLEKHA8, MORF4L1, PRUNE2, BBS4, OSBPL9, FUNDC2,
MEX3B, DPYSL2, KBTBD6, ILF3, OLIG2, PIN4, DHX37, MIR4449, GOLM1, BST2, KBTBD3, CAPN9, QPCTL, UQCC6, ADI1, CALML3, GGCX, ABCD2, MYO1H, COL1A1, PHF23, PUF60, NLRC3, BOLL, PPP2CA,
AMOTL2, EGLN2, MESTIT1, DNAAF3, HERC1, DPP8, MCIDAS, FOXJ2, POMGNT2, C20orf203, HIBADH, HRH1, PTPRB, PTPRJ, RAB23, NAA35, INHBE, P2RY11, RNF11, PYY, DIS3L, PHTF2, SCAMP4, MIR4674, C10orf90,
MBTD1, LSMEM1, ACP1, DRD4, LRRK2, DMAC2, GRM2, EOLA1, HCG18, MYRF-AS1, ENTPD3, ERBB2, ABT1, PFN2, PPP4R4, HACE1, COL9A3, PDGFC, H1-5, MRPS27, POLB, MED4, SHISA7, KISS1R, DHPS,
DICER1, NXPH1, ESYT2, POLG2, METTL22, CCDC85C, RHOF, RPS6KA3, PRKAG1, IL13, GAREM2, DFFB, LGALS3, HEATR6, NSA2, YJU2B, CRB1, PRKD2, IRF2BP2, PELI1, HMGCS1, DSC3, CDKL1, CLCN6, FUBP3,
LPIN2, CAP1, CHST12, OSTM1, GRM4, SH3BP2, HNRNPUL2-BSCL2, PCNX1, DAP, NFKBIL1, CELF6, GPR37L1, LILRB1, DDX41, MRFAP1L1, LOC284648, NAA10, IGFN1, NAA30, LAMP5, MIR200B, ERH, DNAJC16, AVPI1, RAD54L,
OCSTAMP, PGGT1B, MIR632, MAT2A, LMTK2, NANP, LOC100507250, MTFR1, OSBPL11, EGFR, MDM4, MIR4783, KIF21B, ALDH4A1, DCUN1D3, PSMB2, C1orf122, FLJ25758, KIT, ATP13A1, CHRNB1, MIR4761, IRAK1, DDB2, NCAPH,
KLHDC2, GNPAT, LRRC14B, RASGRP2, GAL3ST2, COX5B, TIMCC, ACSF2, GMPPB, ELF4, CCDC40, CASTOR1, MRPL45, BOD1L2, DVL2, MCOLN3, MIR26A1, LSM12, SDR39U1, KIAA0586, KPNA2, AOC4P, PDRG1, PDCD2, MRPS34,
FES, RAPH1, NR4A3, C1GALT1C1, CPEB3, DLEU1, SDC4, PCOTH, C1QTNF2, CA12, CRAT, SACK1B, SEPTIN10, MIR4751, AK9, IRF5, LMNB2, DNM1L, EXOSC2, IDUA, FAM168A, ARTN, MIGA1, LINC00235, RTCB,
DMBT1, CMC1, PPP1R14B, GNAS-AS1, FBXL7, IMMP2L, GNB1L, RNF111, CREBRF, NENF, ECSIT, PKNOX1, POLR1C, ROCK1P1, CCT6A, ANKRD65, CRY2, IER2, SEC61G, KRI1, HEATR3, RHOT2, LEPROTL1, ATP7B, P2RY8,
OSGIN1, ACOT13, OGFOD1, CTSV, HOXA9, NME3, SLAIN1, SELENBP1, GOT1, CTIF, MED28, CFHR1, KIAA0825, SIK3, SAXO4, IARS1, LOC728175, RPS6KA2, PLXNA4, GNG7, RAVER2, LAMC2, ARHGAP17, PIKFYVE, ARMCX1,
KSR1, RBM48, NDUFA7, AUTS2, LINC00324, CCDC163, PEF1, SLC18A1, BICDL2, RPS19BP1, PSCA, INTS2, FOXD3, DCTN3, GRIN2A, PRND, B4GALT2, PEX11B, NME6, PIERCE1, FBXO31, CSNK1G2, PRSS48, MAP2K2, KLRC4-KLRK1,
NDOR1, IFITM2, CR2, HEXIM1, LOC100288842, DISP3, EIF3E, CSRNP1, TEDC2, PEX7, NANS, GNL2, LINC00479, DTNBP1, GHITM, EGFEM1P, CPED1, OLFM2, CACNA2D2, SAYSD1, CENPW, FGFR1, BPNT1, ALX3, LOC100192426,
FHL3, ERI3, SNHG28, CLYBL, NOTCH2, HOATZ, CISH, MIR4737, CYTH4, PGRMC1, C7orf25, KL, BAZ2B, INPP5D, ETF1, IRS1, CYP2R1, GSTM4, CHAF1B, AHI1, RILP, PFKFB3, DTX3L, MIR4750, CUL1,
LDB1, REEP3, MEF2B, MIR770, LIN7B, DTNA, PRR12, MCM7, NIPAL1, FBXL13, FOXO6, NMT1, IRX2, BRI3, EPHA6, CEP162, CYP11A1, AP1G1, KCTD18, GLT8D2, BCAP29, CHMP1B, MIR3130-1, AQR, PPP1R27,
MIR1915HG, COLGALT1, LOC100288748, FKBP14, COCH, MIR1911, ACVR1B, GPR83, TRAPPC14, AEN, IL17D, KLF9, EXOC2, FDXACB1, RPL29P2, ADD3, CSAD, HCLS1, KCNK5, PIGH, IPMK, LST1, GPR107, PRKAB2, DCP1B,
EML4, RBBP7, MGC2889, ITPRIPL2, NMI, NT5DC3, EMBP1, SGSM2, CD300LG, EMP2, SKA3, MRPS35, GSR, NWD1, KMT2B, ATG16L1, CNTNAP1, EPPIN-WFDC6, NAAA, PAK5, A1BG-AS1, RBBP4, CIAO3, PRPF40A, LOC284080,
RASGRP1, IL7R, ACAA1, HS6ST3, IL27RA, MKS1, GLS2, LINC03040, ACAT2, PPP1R21, CNTN1, C1RL-AS1, SELENOT, ASXL1, DCTN2, CAND2, MBNL2, AHCYL1, DUSP2, NCOR1, MRPL40, FUT9, ORMDL1, KHNYN, CYP2S1,
ATMIN, SIGLEC6, FOXB1, ADAMTS19, ARFIP1, ELF3, NOTCH2NLA, ELAC2, FAM234B, COQ10B, HPGD, PURA, CADPS2, DDX39B, CSK, FNIP2, MFF, NUDT16L1, GNRHR2, ADAMTS5, CFAP410, AIF1, ATP6V0A4, DTD1, E2F5,
PDHX, MCCC1, NABP1, ENTPD8, HOXC6, PGAP2, LOC100507501, ITGA2, LMTK3, ROGDI, C1orf174, MST1R, EIF2B3, LTBP4, OR1E2, LRRC52, LGALS14, RNF141, FEZ2, ATF2, LOC100133315, FSCN1, PRNT, RANBP1, NEURL3,
ROCK2, EIF2AK3, LPGAT1, EIF2S3, CDIPT, NXT1, CCN1, NIPAL4, H1-2, MIR4513, CHRDL2, GPN1, PLEK, LINC01565, ACOT1, ADORA1, BCOR, RNASEH2C, DHRS13, C5orf15, CRYGN, DDX20, CHMP3, LARS2, KDM5B,
CA4, MPHOSPH8, COMTD1, PUS1, NCOA4, CSF2RA, CBR3, DAGLB, RFTN1, UQCC4, LOC728752, RIPOR2, LINC03033, MECR, DNAJC5, FAT1, CASP2, MTTP, GULP1, SIX4, EXT2, ADM2, LPAR3, RANBP6, KREMEN2,
MIR27A, SH3RF2, PSMG4, PCGF6, MBD6, HACD3, KIF2C, CCSAP, PRR7, ENC1, MBLAC2, IL32, MAP2K3, MIR548AN, NCEH1, AUH, PMS2, GIMAP2, SEC23IP, FDFT1, MIR212, CTNNBIP1, CYB561D2, LYSMD4, LPP,
NBEA, NKX2-2, SLC9A3-OT1, MIR659, CCDC134, HBS1L, OSER1, RASSF10, OXCT1, HSF2, FLJ13224, EVC, OBSL1, GCLM, PLEKHA8P1, FXN, PLXNC1, SENP3-EIF4A1, LUZP6, PSD3, CNOT8, PPID, MAN2B2, LINC00467, LOC285626,
CSTB, CTRB1, RNF32, ADCY3, MOB2, CTF1, BOLA3-DT, RNF40, SEPTIN5, MIR383, RRP15, NAV1, SEC13, PGBD1, CHPT1, FUS, MORC3, COL5A1, MIR4792, DBP, ITFG2, PSAP, ATP6V0CP3, RHOD, NUFIP2,
ESPNL, FAM90A1, ANKS6, PDZRN4, CSMD2, MDN1, RXRB, AKAP13, S1PR2, IL11, ACADSB, NUPR1, MIR718, DCTD, FSCN3, CCL1, DYNC2H1, EMP1, MIR573, EPHX1, RPL30, RBMX, GGNBP2, SH3GLB1, FAM91A1,
DUSP7, OR4D5, CCNL2, EIF1AX, KAT2B, CCT6B, RRN3P1, PAAF1, C22orf46P, KIF20B, MRPS14, BACE1, MATCAP1, CNNM1, KLF2, CTC1, MFSD8, KCTD12, NAA80, PIPOX, RPS5, PHAF1, FBXO8, LRRCC1, DPH3,
DENND10, P4HA1, CDK5RAP3, POMT1, MFSD2B, PRKCSH, PRLHR, RAB30, RNPEPL1, CIP2A, POMT2, GLRX5, MIR3613, AGAP1, RITA1, GTF2B, SCN9A, MAT2B, CXXC5, PSRC1, IRX5, REV3L, MVD, APH1A, NOL11,
PMVK, AVEN, RAB27A, ARL10, NXPH3, MMAB, DNTTIP1, ASB10, LRRC27, AKAP7, PCDH1, DISP1, MEPCE, LOC148696, C17orf58, MAPKBP1, BTN3A2, GPR26, RTEL1, PITPNM1, RNF185, OAZ3, CCDC174, DDX17, JAGN1,
RNF138P1, SIRT5, BLTP2, CDKAL1, NMNAT1, FBXO45, HPSE, NAGPA, IRAG2, PRELID1, PHF6, ELL2, MXI1, H2BC11, PRRX1, ANKRD27, GIMAP4, MOG, FGF14-IT1, FSTL5, CYP39A1, ARMH1, SHF, IL12A, GUF1,
KDM6B, ATAT1, CHD1L, PSPC1, MICALL1, AMIGO3, PMS2P4, LOC401177, GNAI3, CTBP1, FLOT2, MMUT, CBFB, PCLO, NT5C, EIF6, MIR210HG, NHSL1-AS1, IL6ST, RPS20, GATA4, GTF2H1, GON4L, SETMAR, MRS2,
ELMO1, CWF19L2, MGMT, ANKRD13B, ANKRD29, CILP, KLHL17, CCDC7, LOH12CR2, TNFRSF10A-DT, DPF1, MTMR12, RPS25, AATF, CAND1, MIR4488, DNAJC9-AS1, CEP57L1, DNAJB5, COL24A1, DENND4A, PTPN11, MIR629, DLGAP5, AFAP1-AS1,
HEY2, MAP3K21, SAPCD2, IVD, AGL, EIF2B4, MIR611, SERGEF, OSBPL1A, QTRT1, FN3KRP, MIR4688, CNIH3, LOC100507634, MROH7-TTC4, MUTYH, GLCCI1, ME1, DNMBP, PLXNA2, BMPR1A, LOC729911, ALMS1, ARPC5L, CTDSPL,
ATP6V1F, C1orf159, RPL6, C1S, PEX16, EBI3, LRR1, COL22A1, PDSS2, FAM47E-STBD1, HTT-AS, PCDHGA10, P4HA3, ADPRH, MLLT10P1, SCAMP1, PIGB, MMP11, LGMN, CNNM4, PRPF19, FHOD3, PLTP, SEMA4B, EXOC3L2,
HNF4A, FAM168B, PRMT5, NDC1, IL12B, LOC644656, SEC23B, ASCC1, PLA2G12B, SIDT2, ADPGK, FSAF1, AASDHPPT, ATP5MJ, BMP2, BRAP, CES2, MAPRE1, CERS4, PRR19, MAOA, HSPA13, HAAO, SESTD1, LINGO3,
RCN3, RNF121, PTPN14, LCMT1, ASCL2, NLRP1, ELAC1, RABGAP1L, OTP, RTKN, KIAA2013, RAD17, MSMO1, PARP12, ACAA2, DBT, HPF1, ENO1-AS1, BCL2L1, FBLIM1, ESYT1, ARF4, PDPN, RPL26L1, MRPL21,
RSBN1L, KIF3A, MYRIP, FAM117B, LSP1, ART5, QSOX1, AIDA, RNASEH1, MOCOS, MARCKSL1, CFI, ATAD3A, PRR16, CACNA1B, LOC153684, PIGN, PDYN, POLR1E, ACOT8, RAB3D, ELN, HNF1B, SAP30, BOLA3,
FAM120A, RPUSD1, MS4A1, HEMK2, CHDH, CA6, HIGD1B, BRD10, MTR, CDC5L, MMD, DEDD2, MIR550A1, ALG10B, SEMA6B, CWC25, NUDT9, RBM28, CCDC82, PAPSS1, B3GAT1, SIRT7, IL10RA, AMZ1, HRCT1,
LSM7, QTMAN, NIM1K, CHRNA7, DHX34, UTP25, EMX2OS, ISCA2, DLD, HYKK, DYRK1A, MYBPH, ITPR2, SCARA5, CHAC1, DZIP3, IQSEC1, PUDP, HAS3, ALKAL2, C1QBP, ARL5A, SHROOM1, HUS1, F8A1,
HBA1, NBR1, FARSB, RPS6KB1, RND1, MAPKAPK5, PDGFRL, ACIN1, PMF1-BGLAP, BIRC2, MIR365A, HMGN1, NUP153, EID2B, IRGM, SLC16A12, BLOC1S3, CXXC1, CREB3L1, RNF113A, PLLP, SELENON, POC1B-GALNT4, CDC27, KANSL2,
RBM14-RBM4, PKDREJ, CPLANE2, C20orf202, RBM14, GCAT, RAET1L, MPDU1, NAA16, FZD4, MLH1, HERC4, SHOX2, KATNBL1, MGC16275, NOTCH1, IFI27L2, CNMD, MBNL1, NTPCR, CPNE5, NPFFR1, EIF4ENIF1, ABHD14A, METTL16,
POLG, NKAIN2, CR1L, ISLR2, LINC00114, FASTKD5, MAP3K7CL, PAFAH2, COX14, RASGRP3, EIF4G3, C8orf44-SGK3, PLSCR1, MPP2, HYI, CACNG7, POLDIP3, ARSD, PHPT1, LAMA3, SENP7, HAPLN4, OSCP1, FAM81A, MIR31HG,
IMP4, CHD8, PTP4A2, SCG5, ARB2BP, NKIRAS1, PKIB, LOC646999, RNF103, MIR4767, RPS4X, RARA, COL25A1, MS4A15, RNF187, LOC400958, CCDC148, BTBD1, NKX6-1, KCNE3, LOX, FAM124A, MIF4GD, MIR4637, SHPK,
NAF1, S100A16, CEACAM5, IL20, MIRLET7I, SLC17A5, ARL16, PRPF40B, RAD51AP1, LOC653160, ATP1B1, HEBP1, MAN2A1, CROCCP2, FTSJ1, DUSP19, C1orf74, DPH5, MVK, ARID4B, RRAGB, GGPS1, C12orf75, FZD5, MKNK2,
EIF3I, MANF, RPAP1, LETM2, LTBR, NBAS, EOGT, DCLK2, PRUNE1, MTHFSD, ATOH8, PSMD14, KATNIP, LSM10, ABCG2, MIS12, NDUFB8, CLCN1, SEC14L5, CLDN5, RASD2, YJU2, DISP2, ADAM1A, LATS2,
MED17, MYO5B, HDAC1, IMPDH2, POLD4, BCL2L13, IPO8, NGDN, EXD3, PIGR, HUWE1, KRTAP12-2, CDC25A, PNMA2, RPL34, CALB1, FAM194C, CMSS1, MIR4749, FAM174C, HNRNPA1, ARHGAP22, CLVS1, NFIL3, PHOSPHO1,
KLK10, MIR564, PROM1, RGS17, CNPY4, PRKCH, KIF3B, MKRN2, IFITM3, MIR3678, H2BC13, DUSP12, TMEM94, CYP26C1, SPMAP1, RFX7, GCC1, KDM3A, LRRC20, ANKRD40, ROBO2, DCX, JADE1, RSF1, RPS6KB2,
NMU, PIAS1, PSMA3-AS1, GTPBP4, LOC150776, ANKRD42, CACNA1S, GPSM3, MIR1253, NUAK1, ACOT9, DCXR, HERC5, BMS1, LOC100134368, NFKB2, MIR4681, ALDH8A1, FOXN2, ISM1, MYBPHL, MSX2P1, CHRAC1, ANG, FTSJ3

Link: http://www.ncbi.nlm.nih.gov/gene/7392
